Relations of Homo sapiens DDR2 in curated interaction databases, through Pathway Commons

DDR2 interacts with ABCD3 (IntAct/BioGRID) [PMID 35384245]; ABCE1 (IntAct/BioGRID) [PMID 35384245]; ACOX3 (BioGRID) [PMID 36736316]; AGFG1 (IntAct/BioGRID) [PMID 35384245]; AHSG (IntAct/BioGRID) [PMID 35384245]; ALDH3A2 (IntAct/BioGRID) [PMID 35384245]; AP2M1 (IntAct/BioGRID) [PMID 35384245]; ASAP1 (IntAct/BioGRID) [PMID 35384245]; ATAD3A (IntAct/BioGRID) [PMID 35384245]; ATAD3B (IntAct/BioGRID) [PMID 35384245]; BAZ1B (IntAct/BioGRID) [PMID 35384245]; BCR (IntAct/BioGRID) [PMID 35384245]; CALM1 (BioGRID) [PMID 35384245]; CALM2 (IntAct/BioGRID) [PMID 35384245]; CALM3 (BioGRID) [PMID 35384245]; CBLB (IntAct/BioGRID) [PMID 24631539, 26826182]; CDC37 (IntAct/BioGRID) [PMID 25036637, 35384245]; CDH1 (BioGRID) [PMID 20432435]; CDH2 (IntAct/BioGRID) [PMID 20432435, 35384245]; CFTR (IntAct) [PMID 36012204]; CHORDC1 (IntAct/BioGRID) [PMID 26496610, 35384245]; CKB (IntAct/BioGRID) [PMID 35384245]; CLU (IntAct/BioGRID) [PMID 35384245, 36736316]; COL11A2 (IntAct) [PMID 17703188]; COL1A1 (BioGRID/HPRD) [PMID 9659899, 16884738].
DDR2 interacts with COL3A1 (HPRD) [PMID 9659899]; CPD (IntAct/BioGRID) [PMID 35384245]; CTNNA1 (IntAct/BioGRID) [PMID 35384245]; CTNNB1 (IntAct/BioGRID) [PMID 35384245]; CUL3 (IntAct) [PMID 21145461]; CYP7B1 (IntAct/BioGRID) [PMID 35384245]; DDOST (IntAct/BioGRID) [PMID 35384245]; DDR1 (IntAct/BioGRID) [PMID 33961781, 35384245]; DHX9 (IntAct/BioGRID) [PMID 35384245]; DNAJB11 (IntAct/BioGRID) [PMID 35384245]; DNAJC3 (IntAct/BioGRID) [PMID 35384245]; DNAJC9 (IntAct/BioGRID) [PMID 35384245]; DPM1 (IntAct/BioGRID) [PMID 35384245]; DSC1 (IntAct/BioGRID) [PMID 35384245]; DSC3 (IntAct/BioGRID) [PMID 35384245]; ELAVL1 (BioGRID) [PMID 19322201]; EPCAM (IntAct/BioGRID) [PMID 35384245]; FAM120A (IntAct/BioGRID) [PMID 35384245]; FKBP4 (IntAct/BioGRID) [PMID 35384245]; FKBP8 (IntAct/BioGRID) [PMID 35384245]; FLG (IntAct/BioGRID) [PMID 35384245]; FOXK1 (IntAct/BioGRID) [PMID 35384245, 36736316]; FOXK2 (IntAct/BioGRID) [PMID 35384245]; GLUD1 (IntAct/BioGRID) [PMID 35384245]; GOLT1B (IntAct/BioGRID) [PMID 26496610].
DDR2 interacts with GRB2 (IntAct/BioGRID) [PMID 35384245]; HACD3 (IntAct/BioGRID) [PMID 35384245]; HADHA (IntAct/BioGRID) [PMID 35384245]; HADHB (IntAct/BioGRID) [PMID 35384245]; HAVCR1 (BioGRID) [PMID 29742433]; HERC2 (IntAct/BioGRID) [PMID 35384245]; HLA-A (IntAct/BioGRID) [PMID 35384245]; HNRNPUL2 (IntAct/BioGRID) [PMID 35384245]; HSD17B10 (IntAct/BioGRID) [PMID 35384245]; HSP90AA1 (IntAct/BioGRID) [PMID 22939624, 35384245]; HSP90AB1 (IntAct/BioGRID) [PMID 22939624, 35384245]; HSPA1A (BioGRID) [PMID 35384245]; HSPA1B (BioGRID) [PMID 35384245]; HSPA7 (BioGRID) [PMID 35384245]; HYOU1 (IntAct/BioGRID) [PMID 35384245]; INPPL1 (IntAct/BioGRID) [PMID 35384245]; JPH1 (IntAct/BioGRID) [PMID 35384245]; KPRP (IntAct/BioGRID) [PMID 35384245]; KTN1 (IntAct/BioGRID) [PMID 35384245]; LGALS3BP (IntAct/BioGRID) [PMID 35384245]; MACO1 (IntAct/BioGRID) [PMID 35384245]; MACROH2A1 (IntAct/BioGRID) [PMID 35384245]; MAGT1 (IntAct/BioGRID) [PMID 35384245]; MAP7D1 (IntAct/BioGRID) [PMID 35384245]; MSMO1 (BioGRID) [PMID 36736316].
DDR2 interacts with MTHFD1 (IntAct/BioGRID) [PMID 35384245]; NDUFA4 (IntAct/BioGRID) [PMID 35384245]; NEK4 (IntAct/BioGRID) [PMID 25798074]; NEURL4 (IntAct/BioGRID) [PMID 35384245]; NTRK1 (BioGRID) [PMID 25921289]; NTRK3 (IntAct/BioGRID) [PMID 35384245]; OSBPL8 (IntAct/BioGRID) [PMID 35384245]; P4HA1 (IntAct/BioGRID) [PMID 35384245]; PCDH7 (IntAct/BioGRID) [PMID 35384245]; PEAK1 (IntAct/BioGRID) [PMID 35384245]; PFKL (IntAct/BioGRID) [PMID 35384245]; PLD1 (IntAct/BioGRID) [PMID 35384245]; PLD2 (IntAct/BioGRID) [PMID 35384245]; PRKD3 (BioGRID) [PMID 35384245]; PRKDC (IntAct/BioGRID) [PMID 35384245]; PTPN1 (IntAct/BioGRID) [PMID 35384245]; RAB11FIP5 (IntAct/BioGRID) [PMID 35384245]; RAB1C (IntAct) [PMID 35384245]; RAB21 (IntAct/BioGRID) [PMID 35384245]; RAB8A (IntAct/BioGRID) [PMID 35384245]; RAB9A (IntAct/BioGRID) [PMID 35384245]; RBM28 (IntAct/BioGRID) [PMID 35384245]; RFC3 (IntAct/BioGRID) [PMID 35384245]; RHOB (BioGRID) [PMID 31871319]; RHOC (BioGRID) [PMID 31871319].
DDR2 interacts with RNF4 (BioGRID) [PMID 29180619]; RPN1 (IntAct/BioGRID) [PMID 35384245]; RPN2 (IntAct/BioGRID) [PMID 35384245]; SEC23A (IntAct/BioGRID) [PMID 35384245]; SEC23B (IntAct/BioGRID) [PMID 35384245]; SEC24A (IntAct/BioGRID) [PMID 35384245]; SEC24B (IntAct/BioGRID) [PMID 35384245]; SEC61A1 (IntAct/BioGRID) [PMID 35384245]; SERPINH1 (IntAct/BioGRID) [PMID 35384245]; SGPL1 (IntAct/BioGRID) [PMID 35384245]; SHC1 (IntAct/BioGRID/HPRD) [PMID 11884411, 35384245]; SLC25A1 (IntAct/BioGRID) [PMID 35384245]; SLC25A13 (IntAct/BioGRID) [PMID 35384245]; SLC25A5 (BioGRID) [PMID 36736316]; SLC2A1 (IntAct/BioGRID) [PMID 35384245]; SPRR2E (IntAct/BioGRID) [PMID 35384245]; SRC (IntAct/BioGRID/HPRD) [PMID 11884411]; SRPRA (IntAct/BioGRID) [PMID 35384245]; SSBP1 (IntAct/BioGRID) [PMID 35384245]; STIM1 (IntAct/BioGRID) [PMID 35384245]; STT3B (IntAct/BioGRID) [PMID 35384245]; STX12 (IntAct/BioGRID) [PMID 35384245]; TECR (IntAct/BioGRID) [PMID 35384245]; TFRC (IntAct/BioGRID) [PMID 35384245]; TIMM44 (IntAct/BioGRID) [PMID 35384245].
DDR2 interacts with TRIM67 (BioGRID) [PMID 36215168]; VAPA (IntAct/BioGRID) [PMID 35384245]; VAPB (IntAct/BioGRID) [PMID 35384245]; VIRMA (BioGRID) [PMID 29507755]; VMP1 (BioGRID) [PMID 28890335]; WDR6 (IntAct/BioGRID) [PMID 35384245]; ZFYVE9 (IntAct/BioGRID) [PMID 35384245]; ZNF146 (IntAct/BioGRID) [PMID 35384245]; ZNF260 (IntAct/BioGRID) [PMID 35384245].